Organism: Rattus norvegicus
Source: Gene Ontology annotations
Aspect: biological process
Evidence codes: IBA biological aspect of ancestor; IEA electronic annotation; ISO sequence orthology; ISS sequence or structural similarity

Genes annotated directly (6):
- Mpv17l2 (MPV17 mitochondrial inner membrane protein like 2): involved in, IEA; ISO
- Ngrn (neugrin, neurite outgrowth associated): involved in, ISS; IBA; ISO
- Noa1 (nitric oxide associated 1): involved in, IEA; ISO
- Mterf4 (mitochondrial transcription termination factor 4): acts upstream of or within, ISO | involved in, IBA; IEA
- Mterf3 (mitochondrial transcription termination factor 3): involved in, IBA
- Mrps2 (mitochondrial ribosomal protein S2): involved in, ISO

Further genes annotated to more specific terms (23):
Ddx28, Dhx30, Eral1, Fastkd2, Gtpbp10, Gtpbp6, Gtpbp8, Malsu1, Mcat, Mettl15, Mettl17, Mief1, Mrm2, Mrm3, Mtg1, Mtg2, Ndufab1, Nsun2, Nsun4, Rbfa, Rcc1l, Tfb1m, Tufm

GO term: mitochondrial ribosome assembly
The aggregation, arrangement and bonding together of the mitochondrial ribosome and of its subunits.
Identifier: GO:0061668
Parent terms: is a ribosome assembly
Child terms with annotated genes: mitochondrial small ribosomal subunit assembly (9); mitochondrial large ribosomal subunit assembly (18)
